TP53 (Homo sapiens): relations recorded in curated interaction databases (part 2 of 4)

TP53 interacts with ERH (IntAct/BioGRID/HPRD) [PMID 16169070]; ERN1 (BioGRID) [PMID 26254280]; ESR1 (BIND/BioGRID/HPRD) [PMID 10766163, 17545634, 21761334, 26556313]; ESRRG (BioGRID) [PMID 33961781]; ESS2 (BioGRID) [PMID 23443559]; ESYT1 (BioGRID) [PMID 32807901]; ESYT2 (BioGRID) [PMID 32807901]; ETHE1 (BioGRID) [PMID 17353187]; ETS1 (BioGRID) [PMID 14586398, 18374905, 24857950]; ETS2 (IntAct/DIP/BioGRID) [PMID 18374905, 26331536, 26871468]; EVA1C (BIND) [PMID 14980218]; EVL (IntAct/BioGRID) [PMID 34591612]; EWSR1 (BioGRID) [PMID 22266186]; EXOSC10 (BioGRID) [PMID 32807901]; EXOSC7 (BioGRID) [PMID 23443559]; EXOSC8 (BioGRID) [PMID 23443559]; EXOSC9 (BioGRID) [PMID 32807901]; EXT1 (BIND) [PMID 14623878, 15607964, 15674334]; EZH2 (IntAct) [PMID 17560333]; EZR (BIND/BioGRID) [PMID 15660129, 15674334, 15856012, 15989967, 16009130, 32807901]; FAM111A (IntAct/BioGRID) [PMID 28514442, 33961781, 34591642]; FAM133A (BioGRID) [PMID 33961781]; FAM133B (BioGRID) [PMID 32807901]; FAM217A (BioGRID) [PMID 32807901]; FAM241A (BioGRID) [PMID 32807901].
TP53 interacts with FAM50A (BioGRID) [PMID 34795231]; FAM83D (BioGRID) [PMID 32807901]; FAM91A1 (BioGRID) [PMID 32807901]; FARP2 (BioGRID) [PMID 32807901]; FARSB (IntAct/BioGRID) [PMID 34591612]; FAS (BioGRID) [PMID 34917906]; FASN (BioGRID) [PMID 32807901]; FAU (BioGRID) [PMID 23443559]; FBL (BioGRID) [PMID 23443559]; FBXL15 (BioGRID) [PMID 31152661]; FBXL6 (BioGRID) [PMID 33568778]; FBXO11 (IntAct/BioGRID/HPRD) [PMID 17098746, 32807901, 35437704]; FBXO21 (BioGRID) [PMID 23443559]; FBXO22 (BioGRID) [PMID 30808376, 31138683]; FBXO4 (BioGRID) [PMID 19343786]; FBXO42 (BioGRID) [PMID 19509332, 21127074]; FBXO7 (BIND) [PMID 14980218]; FBXW11 (BioGRID) [PMID 25515538]; FBXW7 (IntAct/BioGRID) [PMID 28514442, 31346036, 31940492, 33961781, 36395886]; FBXW8 (IntAct/BioGRID) [PMID 22653443, 25609649, 31152661, 34591612, 34591642]; FCAMR (BioGRID) [PMID 21988832]; FERMT2 (BioGRID) [PMID 32807901]; FEV (BioGRID) [PMID 32807901]; FGD6 (BioGRID) [PMID 32807901]; FGF10 (BioGRID) [PMID 32807901].
TP53 interacts with FGFR1 (BIND) [PMID 14623878, 15607964, 15674334]; FGFR4 (BioGRID) [PMID 28205554]; FGL1 (BioGRID) [PMID 22711986]; FGR (BioGRID) [PMID 22711986]; FHAD1 (BioGRID) [PMID 32807901]; FHL2 (HPRD) [PMID 16343438]; FKBP10 (BioGRID) [PMID 32807901]; FKBP3 (BioGRID) [PMID 19166840]; FKBP4 (BioGRID) [PMID 15004035]; FLNA (IntAct/BioGRID) [PMID 25144556, 32814053]; FLVCR1 (BioGRID) [PMID 32807901]; FOS (BioGRID) [PMID 31182485]; FOSB (BIND) [PMID 16009130]; FOXA3 (IntAct/BioGRID) [PMID 25609649]; FOXB1 (IntAct/BioGRID) [PMID 25609649]; FOXC1 (IntAct/BioGRID) [PMID 25609649]; FOXG1 (IntAct/BioGRID) [PMID 25609649]; FOXJ3 (IntAct/BioGRID) [PMID 25609649]; FOXK1 (IntAct/BioGRID) [PMID 25609649]; FOXK2 (IntAct/BioGRID) [PMID 25609649]; FOXN1 (IntAct/BioGRID) [PMID 25609649]; FOXO3 (BIND/IntAct/BioGRID) [PMID 14976264, 15604409, 15660129, 15674334, 15856012, 15989967 and 4 more]; FOXO4 (BioGRID) [PMID 34954873]; FOXP1 (IntAct/BioGRID) [PMID 25609649]; FOXP4 (BIND) [PMID 15660129, 15674334, 15856012, 15989967, 16009130].
TP53 interacts with FOXQ1 (IntAct/BioGRID) [PMID 25609649]; FOXS1 (IntAct/BioGRID) [PMID 25609649]; FRAS1 (IntAct) [PMID 20227041]; FRMD6 (BioGRID) [PMID 32807901]; FSIP2 (BioGRID) [PMID 32807901]; FTH1 (BioGRID) [PMID 23443559]; FTSJ3 (BioGRID) [PMID 32807901]; FUBP1 (BioGRID) [PMID 31570706]; FURIN (BioGRID) [PMID 34709727]; FUS (BioGRID) [PMID 32807901]; FUT3 (BIND) [PMID 16009130]; FXR1 (IntAct/BioGRID) [PMID 21653829]; FXYD6 (IntAct/BioGRID/HPRD) [PMID 16169070]; FZR1 (BioGRID) [PMID 10922056, 33306668]; G3BP1 (BioGRID) [PMID 17297477]; G3BP2 (BioGRID) [PMID 17297477, 29379164]; GAA (BioGRID) [PMID 32807901]; GABARAPL2 (BioGRID) [PMID 32807901]; GABRB2 (BioGRID) [PMID 32807901]; GADD45A (IntAct/BioGRID) [PMID 21900206]; GAK (IntAct/BioGRID) [PMID 34591612]; GAL3ST1 (BIND) [PMID 14980218]; GANAB (BioGRID) [PMID 32807901]; GAPDH (BIND/BioGRID) [PMID 15735750, 15897882, 16009130, 18552833, 32807901]; GAPDHS (BioGRID) [PMID 31152661].
TP53 interacts with GARS1 (BioGRID) [PMID 32807901]; GART (BIND/BioGRID) [PMID 14980218, 32807901]; GAS5 (BioGRID) [PMID 31167125]; GASK1B (BioGRID) [PMID 32807901]; GATA3 (IntAct/BioGRID) [PMID 35140242]; GATA4 (BioGRID) [PMID 35182466]; GATAD2A (BioGRID) [PMID 34795231]; GATAD2B (BioGRID) [PMID 34795231]; GBP2 (BioGRID) [PMID 32807901]; GBP6 (BioGRID) [PMID 32807901]; GCH1 (BioGRID) [PMID 18162465]; GDF15 (BIND/IntAct/BioGRID) [PMID 16009130, 34591612]; GEMIN5 (BioGRID) [PMID 32807901]; GET1 (BIND) [PMID 14980218]; GFAP (BioGRID) [PMID 34079125]; GFI1 (IntAct) [PMID 23410974]; GFM1 (BioGRID) [PMID 32807901]; GFM2 (BioGRID) [PMID 31152661]; GGA1 (IntAct) [PMID 37219487]; GGA3 (IntAct) [PMID 37219487]; GHITM (BioGRID) [PMID 32807901]; GHR (IntAct) [PMID 20227041]; GIGYF2 (BioGRID) [PMID 23443559]; GIPC1 (BIND) [PMID 16009130]; GJA1 (BIND) [PMID 15660129, 15674334, 15856012, 15989967, 16009130].
TP53 interacts with GJB1 (BIND) [PMID 15735750, 15897882, 16009130]; GLCCI1 (BioGRID) [PMID 32807901]; GLI1 (IntAct/BioGRID) [PMID 25609649]; GLS2 (BioGRID) [PMID 27626385, 32807901]; GMPPA (BIND) [PMID 15780936, 16009130]; GMPS (BioGRID) [PMID 24462112, 33742136]; GNB2 (BioGRID) [PMID 25144556, 33961781]; GNL2 (BioGRID) [PMID 32807901]; GNL3 (IntAct/BioGRID/HPRD) [PMID 12464630, 19033382]; GNL3L (IntAct/BioGRID) [PMID 21132010]; GNS (BioGRID) [PMID 35831314]; GPAT4 (BioGRID) [PMID 32807901]; GPATCH8 (BioGRID) [PMID 23443559]; GPCPD1 (BioGRID) [PMID 32807901]; GPHN (BioGRID) [PMID 32807901]; GPI (BIND) [PMID 16009130]; GPR156 (IntAct/BioGRID) [PMID 28514442]; GPS1 (BIND/BioGRID/HPRD) [PMID 11285227, 14980218, 35831314]; GPS2 (BIND/BioGRID/HPRD) [PMID 11486030]; GPX2 (BioGRID) [PMID 21988832]; GRB2 (IntAct) [PMID 22653443]; GRWD1 (BioGRID) [PMID 23443559, 31545368]; GSG1 (BIND) [PMID 15735750, 15897882, 16009130]; GSK3B (BIND/IntAct/BioGRID/HPRD) [PMID 12048243, 14523002, 14744935, 21900206]; GSN (BioGRID) [PMID 25144556].
TP53 interacts with GSPT1 (IntAct/BioGRID) [PMID 32807901, 34591612]; GSTM4 (IntAct/BioGRID/HPRD) [PMID 16169070]; GSTO1 (IntAct/BioGRID) [PMID 34591612]; GTF2A1 (BioGRID/HPRD) [PMID 11340159, 35831314]; GTF2A2 (HPRD) [PMID 11340159]; GTF2B (BioGRID) [PMID 35831314]; GTF2E1 (BioGRID) [PMID 35831314]; GTF2E2 (BIND/BioGRID) [PMID 14623878, 15607964, 15674334, 35831314]; GTF2F1 (BioGRID) [PMID 35831314]; GTF2H1 (IntAct/BioGRID/HPRD) [PMID 7935417, 8612585, 16793543, 18160537, 18354501]; GTF2H4 (BioGRID) [PMID 8612585]; GTF2I (BioGRID) [PMID 25144556, 34795231]; GTF3C2 (BioGRID) [PMID 32807901]; GTF3C3 (BioGRID) [PMID 23443559, 32807901]; GTF3C4 (BioGRID) [PMID 23443559, 34795231]; GTPBP1 (BioGRID) [PMID 32807901]; GTPBP4 (BioGRID) [PMID 20308539, 32807901]; GUCY1A1 (BioGRID) [PMID 24725084]; GUSBP1 (IntAct) [PMID 16169070]; GYPC (BIND) [PMID 15780936, 16009130]; GYS2 (BioGRID) [PMID 30584071]; H1-0 (BioGRID) [PMID 32807901]; H1-2 (BioGRID) [PMID 32807901]; H1-3 (BioGRID) [PMID 32807901]; H2AC14 (BioGRID) [PMID 32807901, 34795231].
TP53 interacts with H2AC4 (BioGRID) [PMID 27248496]; H2AC6 (BIND) [PMID 15660129, 15674334, 15856012, 15989967, 16009130]; H2AC8 (BioGRID) [PMID 27248496]; H2AX (BioGRID) [PMID 16322227]; H2BC11 (BIND) [PMID 15660129, 15674334, 15856012, 15989967, 16009130]; H2BC13 (BIND/BioGRID) [PMID 15660129, 15674334, 15856012, 15989967, 16009130, 32807901]; H2BC21 (BioGRID) [PMID 35271311]; H2BC3 (BioGRID) [PMID 31152661]; H4C1 (BioGRID) [PMID 32807901]; H4C11 (BioGRID) [PMID 32807901]; H4C12 (BioGRID) [PMID 32807901]; H4C13 (BioGRID) [PMID 32807901]; H4C14 (BioGRID) [PMID 32807901]; H4C15 (BioGRID) [PMID 32807901]; H4C16 (BioGRID) [PMID 32807901]; H4C2 (BioGRID) [PMID 32807901]; H4C3 (BioGRID) [PMID 32807901]; H4C4 (BioGRID) [PMID 32807901]; H4C5 (BioGRID) [PMID 32807901]; H4C6 (BioGRID) [PMID 32807901]; H4C8 (BioGRID) [PMID 32807901]; H4C9 (BioGRID) [PMID 32807901]; HABP4 (BioGRID/HPRD) [PMID 16455055]; HACD2 (BioGRID) [PMID 32807901]; HACD3 (BioGRID) [PMID 32807901].
TP53 interacts with HADHA (BioGRID) [PMID 31152661]; HADHB (BioGRID) [PMID 25144556]; HASPIN (IntAct/BioGRID) [PMID 32707033]; HBB (BioGRID) [PMID 12665691]; HBS1L (BioGRID) [PMID 32807901]; HCFC1 (BioGRID) [PMID 32807901, 34795231]; HDAC1 (IntAct/DIP/BioGRID/HPRD) [PMID 10521394, 10777477, 11099047, 11313951, 12426395, 14976551 and 14 more]; HDAC2 (IntAct/DIP/BioGRID/HPRD) [PMID 10777477, 14976551, 17805299, 17827154, 20190809, 20388487 and 2 more]; HDAC3 (IntAct/DIP/HPRD) [PMID 10777477, 16847267]; HDAC5 (BioGRID) [PMID 21081666]; HDAC7 (BIND) [PMID 15735750, 15897882, 16009130]; HDAC8 (IntAct) [PMID 17721440]; HDAC9 (BioGRID) [PMID 20947501]; HDC (BioGRID) [PMID 32807901]; HDLBP (BioGRID) [PMID 32807901]; HECTD1 (BioGRID) [PMID 23443559]; HECTD3 (BioGRID) [PMID 23358872]; HECW1 (BioGRID) [PMID 18223681]; HECW2 (BioGRID) [PMID 12890487]; HELLS (BioGRID) [PMID 31594538]; HERC2 (IntAct/BioGRID) [PMID 22653443, 24722987, 27259994, 28977907, 31665549]; HERC3 (BioGRID) [PMID 35889210]; HERC5 (BioGRID) [PMID 25071020, 32807901, 35671810]; HERC6 (BioGRID) [PMID 32807901]; HERPUD1 (BIND) [PMID 14623878, 15607964, 15674334].
TP53 interacts with HEXIM1 (BioGRID) [PMID 22948151]; HEY1 (BIND/BioGRID) [PMID 14623878, 15607964, 15674334, 22983008, 27129302]; HGS (IntAct/BioGRID) [PMID 34591612]; HIF1A (BIND/IntAct/BioGRID/HPRD) [PMID 9537326, 10640274, 11593383, 12124396, 12606552, 15629713 and 2 more]; HIF1AN (BioGRID) [PMID 26972000]; HINFP (IntAct/BioGRID) [PMID 21516116, 31515488]; HIPK1 (IntAct/BioGRID/HPRD) [PMID 12702766]; HIPK2 (BIND/IntAct/BioGRID/HPRD) [PMID 11532197, 11740489, 11925430, 15896780, 16212962, 16343438 and 6 more]; HIPK3 (IntAct/BioGRID) [PMID 10961991, 23602568]; HLA-A (BIND) [PMID 15660129, 15674334, 15856012, 15989967, 16009130]; HM13 (BioGRID) [PMID 32807901]; HMGA1 (BioGRID) [PMID 20335021]; HMGA2 (BioGRID) [PMID 30175854]; HMGB1 (BIND/IntAct/DIP/BioGRID/HPRD) [PMID 9472015, 11106654, 11748221, 23063560, 32203420]; HMGB2 (HPRD) [PMID 11748232]; HMGN1 (BIND) [PMID 14980218]; HMOX1 (BIND) [PMID 14980218]; HNF4A (IntAct/BioGRID/HPRD) [PMID 11818510, 28514442, 33961781, 35140242]; HNRNPA0 (BioGRID) [PMID 29653964]; HNRNPA1 (BioGRID) [PMID 23443559, 25144556]; HNRNPA2B1 (DIP/BioGRID) [PMID 23443559, 24667498, 32807901]; HNRNPC (BioGRID) [PMID 35505093]; HNRNPD (BioGRID) [PMID 31152661]; HNRNPF (BioGRID) [PMID 23443559]; HNRNPH1 (BioGRID) [PMID 23443559].
TP53 interacts with HNRNPK (IntAct/BioGRID) [PMID 21821029, 23092970, 25144556, 32807901, 34452628]; HNRNPL (BioGRID) [PMID 25144556, 32807901]; HNRNPM (BioGRID) [PMID 23443559, 25144556, 32807901]; HNRNPR (BioGRID) [PMID 32807901]; HNRNPU (BioGRID) [PMID 23443559, 31152661, 32807901]; HNRNPUL1 (IntAct/BioGRID) [PMID 15907477, 22653443, 32807901]; HNRNPUL2 (BioGRID) [PMID 32807901]; HOMER3 (IntAct/BioGRID) [PMID 28514442]; HOOK3 (BioGRID) [PMID 32807901]; HOXA3 (BioGRID) [PMID 31152661, 32807901]; HOXC10 (BIND) [PMID 15735750, 15897882, 16009130]; HOXC8 (BIND) [PMID 15735750, 15897882, 16009130]; HOXD12 (BioGRID) [PMID 32807901]; HP1BP3 (BioGRID) [PMID 32807901]; HPCA (BioGRID) [PMID 23443559]; HR (BioGRID) [PMID 27355563]; HRAS (BioGRID) [PMID 21041410]; HSD17B3 (BioGRID) [PMID 32807901]; HSD17B4 (BioGRID) [PMID 32807901]; HSF1 (BioGRID) [PMID 32097779]; HSP90AA1 (IntAct/DIP/BioGRID/HPRD) [PMID 10557093, 11297531, 11507088, 11707401, 12427754, 15001357 and 10 more]; HSP90AB1 (IntAct/BioGRID/HPRD) [PMID 11707401, 22939624, 23443559, 32807901]; HSP90AB2P (BioGRID) [PMID 32807901]; HSP90B1 (BioGRID) [PMID 25637791, 32807901, 35831314]; HSPA1A (IntAct/BioGRID/HPRD) [PMID 7811761, 7954368, 8729618, 17184779, 23443559, 25144556 and 3 more].
TP53 interacts with HSPA1B (IntAct/BioGRID/HPRD) [PMID 7811761, 7954368, 8729618, 17184779, 23443559, 25144556 and 3 more]; HSPA1L (IntAct/BioGRID) [PMID 17184779, 23443559, 25241761, 31152661]; HSPA2 (BioGRID) [PMID 25144556]; HSPA4 (IntAct/BioGRID) [PMID 15004035, 17184779, 18223694, 20847049, 21268072, 23109422 and 5 more]; HSPA4L (IntAct/BioGRID) [PMID 32807901, 35140242]; HSPA5 (IntAct/BioGRID/HPRD) [PMID 17184779, 23443559, 31152661, 32807901]; HSPA6 (BioGRID) [PMID 25144556, 31152661, 32807901]; HSPA7 (BioGRID) [PMID 7954368, 8729618, 23443559, 25144556, 25241761, 31152661 and 1 more]; HSPA8 (BIND/BioGRID) [PMID 7954368, 8729618, 8940078, 9235949, 11297531, 11707401 and 6 more]; HSPA9 (IntAct/BioGRID/HPRD) [PMID 11900485, 17184779, 20153329, 22340593, 22366412, 22726440 and 3 more]; HSPB1 (IntAct/BioGRID/HPRD) [PMID 16169070, 17184779, 25241761, 31615977]; HSPD1 (IntAct) [PMID 22726440]; HSPE1 (BioGRID) [PMID 32807901]; HSPH1 (IntAct/BioGRID) [PMID 32807901, 35140242, 35831314]; HTATSF1 (BioGRID) [PMID 32807901]; HTRA4 (IntAct/BioGRID) [PMID 31470122]; HTT (BIND/IntAct/BioGRID/HPRD) [PMID 10823891, 15996546, 32814053]; HUWE1 (BIND/IntAct/BioGRID/HPRD) [PMID 15989956, 22552282, 31570706]; HYDIN (BioGRID) [PMID 32807901]; HYPK (BioGRID) [PMID 23272104]; IARS1 (BioGRID) [PMID 32807901]; IARS2 (BioGRID) [PMID 32807901]; ICAM1 (BIND) [PMID 16009130]; IDE (BioGRID) [PMID 32807901]; IDH1 (IntAct/BioGRID) [PMID 34591612].
TP53 interacts with IDH3B (BioGRID) [PMID 23443559]; IER2 (BIND) [PMID 16009130]; IFI16 (IntAct/DIP/BioGRID/HPRD) [PMID 11146555, 21397192, 30193098]; IFITM1 (BioGRID) [PMID 34709727]; IFITM3 (BioGRID) [PMID 34709727]; IFNAR1 (BIND) [PMID 14980218]; IFNGR2 (BIND) [PMID 14980218]; IFT172 (BioGRID) [PMID 32807901]; IGF1R (BioGRID) [PMID 19165858]; IGF2BP1 (BioGRID) [PMID 20308539, 23443559, 32807901]; IGF2BP3 (BioGRID) [PMID 23443559]; IGFBP2 (BIND) [PMID 15780936, 16009130]; IGFBP6 (BIND) [PMID 15735750, 15897882, 16009130]; IKBKB (IntAct/DIP/BioGRID) [PMID 19196987, 19883646]; IL10RB (BIND) [PMID 14980218]; IL11 (BIND) [PMID 16009130]; IL1B (BIND) [PMID 15780936, 16009130]; ILF3 (BioGRID) [PMID 32807901]; INCENP (BioGRID) [PMID 32807901]; ING1 (BIND/BioGRID/HPRD) [PMID 9440695, 12208736, 19085961]; ING2 (IntAct/BioGRID/HPRD) [PMID 16024799, 16782091]; ING4 (BIND/IntAct/BioGRID/HPRD) [PMID 12750254, 15251430, 15882981, 17954561, 18775696, 20053357 and 4 more]; ING5 (BIND/BioGRID/HPRD) [PMID 12750254, 17954561, 21177815]; INSR (BIND) [PMID 16009130]; IP6K2 (IntAct/DIP) [PMID 21078964].
TP53 interacts with IPO8 (BIND) [PMID 15735750, 15897882, 16009130]; IQCG (BioGRID) [PMID 32807901]; IQGAP1 (BioGRID) [PMID 23443559]; IRF7 (IntAct/BioGRID) [PMID 18307271, 25505178, 35792897]; IRF9 (HPRD) [PMID 15383276]; IRS4 (BioGRID) [PMID 23443559]; ITCH (IntAct/DIP/BioGRID) [PMID 16908849, 18559494, 21474069, 32807901]; ITPK1 (BioGRID) [PMID 12324474]; ITPKC (BioGRID) [PMID 23443559]; ITPR3 (BIND) [PMID 15660129, 15674334, 15856012, 15989967, 16009130]; ITSN1 (BIND) [PMID 14980218]; JAK1 (BioGRID) [PMID 32807901]; JCHAIN (BioGRID) [PMID 32807901]; JDP2 (BioGRID) [PMID 31796886]; JMJD6 (IntAct/DIP) [PMID 24667498]; JMY (IntAct) [PMID 10518217]; JPT2 (IntAct/BioGRID) [PMID 34591612]; JUN (IntAct/BioGRID) [PMID 25609649, 31182485]; JUNB (BIND) [PMID 16009130]; JUND (BIND) [PMID 16009130]; JUP (BioGRID) [PMID 32807901]; KAT2A (BioGRID) [PMID 18250150, 28205554, 31753913]; KAT2B (IntAct/BioGRID/HPRD) [PMID 9744860, 9891054, 10490106, 10891493, 12068014, 12501250 and 9 more]; KAT5 (IntAct/BioGRID/HPRD) [PMID 15310756, 16601686, 17189186, 17704809, 18280244, 18485870 and 2 more]; KAT6A (BioGRID) [PMID 19001415, 23431171].
TP53 interacts with KAT7 (BioGRID) [PMID 17954561]; KAT8 (IntAct/BioGRID) [PMID 15960975, 16601686, 17189187, 19854137]; KCNJ14 (BIND) [PMID 16009130]; KCNJ15 (BIND) [PMID 14980218]; KCTD15 (BioGRID) [PMID 32807901]; KCTD17 (BioGRID) [PMID 25144556]; KDM1A (IntAct/DIP/BioGRID) [PMID 17805299, 18573881, 22653443, 32807901]; KDM4A (IntAct/BioGRID) [PMID 23871696, 33462212]; KDM4C (BioGRID) [PMID 33462212]; KDM4D (BioGRID) [PMID 22514644]; KDM6A (BioGRID) [PMID 24078252]; KHDRBS1 (IntAct) [PMID 22653443]; KHSRP (BioGRID) [PMID 32807901]; KIAA0087 (IntAct/BioGRID) [PMID 16169070]; KIAA1671 (IntAct) [PMID 35044719]; KIF11 (BioGRID) [PMID 32807901]; KIF16B (BioGRID) [PMID 32807901]; KIF1C (BioGRID) [PMID 32807901]; KIF20A (BioGRID) [PMID 32807901]; KIF22 (BioGRID) [PMID 32807901]; KIF2A (BioGRID) [PMID 32807901]; KIF5B (BioGRID) [PMID 32807901]; KIF5C (BioGRID) [PMID 32807901]; KIF9 (BioGRID) [PMID 32807901]; KLF10 (IntAct) [PMID 20227041].
TP53 interacts with KLF4 (BIND/HPRD) [PMID 10749849, 16244670]; KLF5 (BioGRID) [PMID 16595680]; KLF6 (HPRD) [PMID 15131018]; KLF9 (BioGRID) [PMID 25242357]; KLHL4 (BioGRID) [PMID 32753315]; KLK3 (BIND) [PMID 16009130]; KMT2A (IntAct/BioGRID) [PMID 15960975, 23443559]; KMT2C (IntAct/DIP) [PMID 19433796]; KMT2E (IntAct/BioGRID) [PMID 21423215]; KMT5A (BioGRID) [PMID 17707234]; KNTC1 (BioGRID) [PMID 32807901]; KPNA2 (HPRD) [PMID 10930427]; KPNA4 (BioGRID) [PMID 19927155, 31867855]; KPNB1 (BioGRID/HPRD) [PMID 11297531, 32807901]; KPRP (BioGRID) [PMID 32807901]; KRBA2 (BioGRID) [PMID 32807901]; KRT6B (BIND) [PMID 15735750, 15897882, 16009130]; KRT8 (BIND/BioGRID) [PMID 15735750, 15897882, 16009130, 34079125]; KRTAP6-3 (BIND) [PMID 14980218]; L3MBTL1 (BioGRID) [PMID 20870725]; LACTB (BioGRID) [PMID 29899406]; LAMA4 (BIND/IntAct/BioGRID/HPRD) [PMID 15660129, 15674334, 15856012, 15989967, 16009130, 16169070 and 1 more]; LAMP1 (BioGRID) [PMID 32807901]; LAMP2 (IntAct/BioGRID) [PMID 32807901, 32814053]; LAMTOR5 (BioGRID) [PMID 26229107].
TP53 interacts with LAPTM4A (BIND) [PMID 15780936, 16009130]; LARP7 (BioGRID) [PMID 26725010]; LARS1 (BioGRID) [PMID 32807901]; LATS1 (BioGRID) [PMID 34079125]; LATS2 (BioGRID) [PMID 28205554]; LBR (BioGRID) [PMID 32807901]; LCA5L (BIND) [PMID 14980218]; LCLAT1 (BioGRID) [PMID 32807901]; LCN1 (BioGRID) [PMID 34795231]; LDB3 (BioGRID) [PMID 24647531]; LDHA (BioGRID) [PMID 32807901]; LDHAL6B (BioGRID) [PMID 32807901]; LDHB (BioGRID) [PMID 32807901]; LENG1 (BIND/IntAct/BioGRID) [PMID 16009130, 34591612]; LENG8 (BIND) [PMID 16009130]; LENG9 (BIND) [PMID 16009130]; LIG1 (BIND/IntAct) [PMID 16009130, 20227041]; LIG3 (BioGRID) [PMID 32807901]; LIMA1 (BioGRID) [PMID 25144556, 32807901]; LIMS1 (BIND) [PMID 15780936, 16009130]; LINC00479 (BIND) [PMID 14980218]; LINC01194 (BioGRID) [PMID 14612521]; LMBRD2 (BioGRID) [PMID 32807901]; LMNA (IntAct/BioGRID) [PMID 25144556, 29568061, 30419336]; LMNB1 (BioGRID) [PMID 32807901].
TP53 interacts with LMNB2 (BIND) [PMID 16009130]; LMOD1 (BioGRID) [PMID 32807901]; LNX1 (BioGRID) [PMID 31533005]; LRIG1 (BioGRID) [PMID 32807901]; LRP1 (IntAct/BioGRID) [PMID 34591612]; LRP1B (BIND) [PMID 15780936, 16009130]; LRPAP1 (BioGRID) [PMID 15489903]; LRPPRC (BioGRID) [PMID 20308539, 23443559]; LRR1 (BioGRID) [PMID 32807901]; LRRC31 (BioGRID) [PMID 33005030]; LRRK2 (IntAct/BioGRID) [PMID 24725412, 26384650, 31046837]; LRWD1 (BioGRID) [PMID 32807901]; LSG1 (IntAct/BioGRID) [PMID 34591612]; LSM14A (BioGRID) [PMID 25144556]; LUC7L2 (DIP) [PMID 24667498]; LY6G5B (BioGRID) [PMID 23443559]; LYN (BioGRID) [PMID 12642697]; LYZ (BioGRID) [PMID 25144556, 32807901]; MAD2L1BP (IntAct/BioGRID/HPRD) [PMID 16169070]; MAEA (IntAct) [PMID 22653443]; MAFK (BioGRID) [PMID 19011633]; MAGEA1 (BioGRID) [PMID 30333480]; MAGEA2 (IntAct/DIP/BioGRID) [PMID 16847267, 20864041, 26468294]; MAGEA2B (IntAct/DIP/BioGRID) [PMID 16847267, 20864041, 26468294]; MAGEB18 (IntAct/BioGRID/HPRD) [PMID 16189514, 16713569, 31515488].
TP53 interacts with MAGEB2 (BioGRID) [PMID 31152661]; MAGEC2 (IntAct) [PMID 20864041]; MAGED2 (BioGRID) [PMID 17912449, 23443559, 32807901]; MAGEH1 (IntAct) [PMID 20227041]; MAGT1 (BioGRID) [PMID 32807901]; MAML1 (BioGRID) [PMID 17317671]; MAP1B (IntAct) [PMID 18656471]; MAP1LC3B (BioGRID) [PMID 25144556]; MAP2K3 (BioGRID) [PMID 28205554]; MAP2K5 (BioGRID) [PMID 28205554]; MAP3K1 (BioGRID) [PMID 20923779, 26018553]; MAP3K20 (BioGRID) [PMID 32807901]; MAP3K7 (BIND) [PMID 15660129, 15674334, 15856012, 15989967, 16009130]; MAP4 (BioGRID) [PMID 32807901]; MAP4K4 (BioGRID) [PMID 32640226]; MAP9 (BioGRID) [PMID 22672907]; MAPK1 (IntAct/BioGRID/HPRD) [PMID 10958792, 11409876, 15867353, 21147777, 21675959, 23443559 and 1 more]; MAPK10 (BioGRID/HPRD) [PMID 9393873]; MAPK11 (IntAct) [PMID 17254968]; MAPK14 (BioGRID) [PMID 10581258, 15642743, 17172861, 20213747, 21050851, 21675959 and 1 more]; MAPK3 (BioGRID/HPRD) [PMID 10958792, 21147777, 21187340]; MAPK6 (BioGRID) [PMID 26972000]; MAPK7 (BioGRID) [PMID 22869143]; MAPK8 (BIND/BioGRID/HPRD) [PMID 9393873, 9724739, 9732264, 11108663, 12514174, 15538975 and 4 more]; MAPK8IP3 (BioGRID) [PMID 31152661].
TP53 interacts with MAPK9 (BioGRID/HPRD) [PMID 9393873, 12384512, 22366412]; MAPKAPK5 (IntAct/BioGRID/HPRD) [PMID 17254968]; MARF1 (BioGRID) [PMID 32807901]; MARK2 (IntAct) [PMID 20227041]; MARS1 (BIND/BioGRID) [PMID 15735750, 15897882, 16009130, 32807901]; MARVELD2 (BioGRID) [PMID 32807901]; MATR3 (BioGRID) [PMID 32807901]; MAVS (BioGRID) [PMID 31968249]; MAX (BIND) [PMID 12808131]; MCCC1 (BioGRID) [PMID 31152661]; MCCC2 (BioGRID) [PMID 31152661]; MCF2 (IntAct/BioGRID) [PMID 32203420]; MCL1 (BioGRID) [PMID 24491548, 27818144]; MCM2 (BioGRID) [PMID 32807901]; MCM3 (BioGRID) [PMID 32807901, 35831314]; MCM4 (BioGRID) [PMID 32807901]; MCM5 (BioGRID) [PMID 32807901]; MCM6 (BioGRID) [PMID 32807901]; MCM7 (BioGRID) [PMID 32807901]; MCOLN2 (BioGRID) [PMID 32807901]; MDC1 (BioGRID/HPRD) [PMID 14519663]; MDFI (BIND) [PMID 15660129, 15674334, 15856012, 15989967, 16009130]; MDH1 (BioGRID) [PMID 19229245]; MDM2 (BIND/IntAct/DIP/BioGRID/HPRD) [PMID 1614537, 7686617, 7689721, 7926727, 7935455, 8058315 and 512 more]; MDM4 (IntAct/DIP/BioGRID/HPRD) [PMID 8895579, 9226370, 10075736, 10608892, 10629057, 10827196 and 64 more].
TP53 interacts with ME1 (BIND) [PMID 15660129, 15674334, 15856012, 15989967, 16009130]; MECOM (BioGRID) [PMID 30462309]; MECP2 (BioGRID) [PMID 32807901]; MED1 (IntAct/DIP/BioGRID/HPRD) [PMID 9444950, 11118038, 15848166]; MED16 (BioGRID) [PMID 32807901]; MED17 (BioGRID/HPRD) [PMID 10198638]; MED21 (BioGRID) [PMID 10024883]; MED23 (BioGRID) [PMID 34795231]; MEGF6 (BioGRID) [PMID 32807901]; MEIS1 (BIND) [PMID 15780936, 16009130]; MEN1 (IntAct/BioGRID) [PMID 15960975]; MEPCE (BioGRID) [PMID 32807901]; MET (BioGRID) [PMID 28205554]; METAP2 (BIND) [PMID 15735750, 15897882, 16009130]; MFAP4 (BioGRID) [PMID 23443559]; MFSD1 (BioGRID) [PMID 32807901]; MGA (BioGRID) [PMID 34795231]; MGST2 (BioGRID) [PMID 32807901]; MIF (BioGRID/HPRD) [PMID 18815136, 26980763]; MINDY4 (BioGRID) [PMID 29795372]; MINK1 (IntAct/BioGRID) [PMID 32707033]; MIS18A (BIND) [PMID 14980218]; MKNK1 (IntAct/BioGRID) [PMID 32707033]; MKRN1 (IntAct/BioGRID) [PMID 19536131, 31367258]; MKRN2 (BioGRID) [PMID 32194692, 32460013].
TP53 interacts with MMRN1 (BioGRID) [PMID 32807901]; MNAT1 (BioGRID/HPRD) [PMID 9372954, 9840937, 30477538]; MNDA (HPRD) [PMID 16458891]; MOB2 (BioGRID) [PMID 37536630]; MOGS (BioGRID) [PMID 23443559]; MORC2 (BIND) [PMID 14980218]; MORC3 (IntAct) [PMID 34591642]; MOV10 (IntAct/BioGRID) [PMID 25609649, 32807901]; MPDU1 (BioGRID) [PMID 32807901]; MPDZ (IntAct) [PMID 22653443]; MPEG1 (BioGRID) [PMID 32807901]; MPG (IntAct/BioGRID) [PMID 34591612]; MPHOSPH6 (IntAct/BioGRID/HPRD) [PMID 16169070]; MPV17 (BIND) [PMID 15780936, 16009130]; MRE11 (BIND/IntAct/BioGRID) [PMID 15806145, 24981860, 35140242]; MRPL24 (BioGRID) [PMID 23443559]; MRPL38 (BioGRID) [PMID 23443559]; MRPL39 (BioGRID) [PMID 23443559]; MRPL41 (BioGRID) [PMID 23443559]; MRPS14 (BioGRID) [PMID 23443559]; MRPS18B (BioGRID) [PMID 23443559]; MRPS2 (BioGRID) [PMID 23443559]; MRPS22 (IntAct/BioGRID) [PMID 22653443, 23443559]; MRPS23 (BioGRID) [PMID 23443559]; MRPS25 (BioGRID) [PMID 23443559].
TP53 interacts with MRPS27 (BioGRID) [PMID 23443559]; MRPS28 (BioGRID) [PMID 23443559]; MRPS31 (HPRD) [PMID 16169070]; MRPS5 (BioGRID) [PMID 23443559]; MRPS9 (BioGRID) [PMID 23443559]; MRTFB (IntAct) [PMID 20227041]; MSH2 (BIND/BioGRID/HPRD) [PMID 12101417, 15064730, 15780936, 16009130, 32807901, 35831314]; MSH6 (BIND/BioGRID) [PMID 15064730, 15780936, 16009130, 35831314]; MSI2 (BioGRID) [PMID 28223335]; MSL2 (BioGRID) [PMID 19033443, 27249653]; MSN (BioGRID) [PMID 32807901]; MSX1 (BIND/HPRD) [PMID 15705871]; MT-ND5 (BioGRID) [PMID 32807901]; MT1A (IntAct) [PMID 16442532]; MT1G (BioGRID) [PMID 31732712]; MTA1 (BioGRID/HPRD) [PMID 12920132, 17914590, 19837670, 20071335, 32807901]; MTA2 (BIND/BioGRID/HPRD) [PMID 11099047, 12920132, 32807901]; MTHFD1 (BioGRID) [PMID 32807901]; MTHFSD (BioGRID) [PMID 20308539]; MTMR14 (IntAct/BioGRID) [PMID 34591612]; MTO1 (BIND) [PMID 15660129, 15674334, 15856012, 15989967, 16009130]; MTOR (IntAct/BioGRID) [PMID 19619545]; MTREX (BioGRID) [PMID 32807901]; MTRF1 (BioGRID) [PMID 32807901]; MTUS1 (BIND) [PMID 14623878, 15607964, 15674334].
TP53 interacts with MUC1 (BIND/BioGRID) [PMID 15710329]; MUC2 (BioGRID) [PMID 31152661]; MUL1 (BioGRID) [PMID 21597459, 31235254, 31929179, 35048531]; MVP (BioGRID) [PMID 24722188]; MYADM (BIND/BioGRID) [PMID 16009130, 32807901]; MYBBP1A (BioGRID) [PMID 21471221]; MYC (BIND/IntAct/BioGRID) [PMID 12808131, 14623878, 15607964, 15674334, 21150319, 28205554 and 1 more]; MYH13 (BioGRID) [PMID 32807901]; MYH9 (BioGRID) [PMID 25144556, 35114328]; MYL6B (BioGRID) [PMID 29439719]; MYL9 (BioGRID) [PMID 20308539]; MYLK (BioGRID) [PMID 25144556]; MYO16 (BioGRID) [PMID 32807901]; MYO18A (BioGRID) [PMID 31315632]; MYO1C (BioGRID) [PMID 25144556]; MYO1D (BioGRID) [PMID 32807901]; MYO5B (BioGRID) [PMID 32807901]; MYO5C (BioGRID) [PMID 32807901]; MYO6 (BioGRID) [PMID 25144556]; MYO9A (IntAct/BioGRID) [PMID 32203420]; MZT2B (BioGRID) [PMID 23443559]; NAA40 (BioGRID) [PMID 33916271]; NAB1 (BioGRID) [PMID 34795231]; NAB2 (BIND) [PMID 15735750, 15897882, 16009130]; NABP1 (IntAct/BioGRID) [PMID 25402006].